microRNA set: UCUGUGA
Species: Gallus gallus
Database: miEAA, miRBase Seed family mature

microRNAs (1):
gga-miR-7454-5p
